# abolished polar cell growth

Organism: Schizosaccharomyces pombe
Source: PomBase single-locus phenotype annotations

A cellular process phenotype observed in the vegetative growth phase of the life cycle in which polar cell growth does not occur. Cells grow without polarization, instead of growing only at the ends.

Genes whose perturbation gives this phenotype (5):
- arc1 (ARP2/3 actin-organizing complex WD repeat subunit Sop2): sop2-1 (amino_acid_mutation, Not assayed or wild type, cell growth assay) PMID:8978670
- cka1 (serine/threonine protein kinase Cka1): orb5-19 (unknown, Not assayed or wild type, microscopy) PMID:8187760
- css1 (inositol phosphosphingolipid phospholipase C Css1): css1-3 (amino_acid_mutation, Knockdown, microscopy) PMID:37792890
- orb6 (serine/threonine protein kinase Orb6): orb6-as2 (amino_acid_mutation, Not assayed or wild type, microscopy) PMID:30726745
- scd1 (RhoGEF Scd1): scd1delta (deletion, microscopy) PMID:31719163

Identifier: FYPO:0004105
Synonyms: abolished polar vegetative cell growth; abolished polarized cell growth; abolished unidimensional cell growth; depolarized cell growth
Parent terms: is a abnormal vegetative cell growth; is a abolished cellular process
